ammonia assimilation cycle
Rattus norvegicus, Gene Ontology annotations

The pathway by which ammonia is processed and incorporated into a cell. In an energy-rich (glucose-containing), nitrogen-poor environment, glutamine synthetase and glutamate synthase form an ammonia assimilatory cycle, in which ammonia is incorporated into L-glutamate to form L-glutamine, which then combines with alpha-ketoglutarate to regenerate L-glutamate. This ATP-dependent cycle is essential for nitrogen-limited growth and for steady-state growth with some sources of nitrogen.

Identifier: GO:0019676
Synonyms: glutamate metabolic process via glutamine and ammonia; glutamate metabolism via glutamine and ammonia
Parent terms: is a glutamate metabolic process; is a L-glutamine metabolic process; is a nitrogen utilization
Aspect: biological process
Evidence codes: ISO sequence orthology

Genes annotated directly (1):
- Asl (argininosuccinate lyase): acts upstream of or within, ISO
